Organism: Homo sapiens
Source: DisGeNET, all sources
Class: Congenital Abnormality

Score 0.3 or more (2):
ERF FUZ

Score below 0.1, mostly text-mined (5):
- AQP1 (aquaporin 1 (Colton blood group))
- F3 (coagulation factor III, tissue factor)
- NR4A1 (nuclear receptor subfamily 4 group A member 1)
- CXCL8 (C-X-C motif chemokine ligand 8)
- IRF3 (interferon regulatory factor 3)

Disease: Chiari malformation type II
UMLS: C0555206
